Organism: Homo sapiens
Source: GeneSigDB
Tissue: Stem Cell
Study organism: Human
Platform: affy_U133Plus2
Source paper: PMID 20077526, TableS51

Genes (140):
CRACD ATP8B3 ZFYVE28 CCN3 PCGF2 LYN CA2 COL6A3 MAP4K4 PARP8 AMMECR1 TBC1D31 SHROOM3 TACC2 MAN1A1 LACTB2 DCLK1 ASMTL CDC42EP4 LRATD2 RIPK2 PDLIM5 KLHL7 GEMIN8 PUDP
TRAPPC2 LOXL2 KIAA1671 UQCRB ACSM3 DKK1 RP11-325D5.3 PEG10 TLE1 CRYBG1 HCFC2 SYK MECOM NABP1 SLC39A4 CTDSP2 MSX1 COL6A1 PPP1R16A AL353715.1 JADE1 SEC24A RBM47 SUSD2 SLC16A6
ZBED2 SYBU BPNT2 ITPR1 SLC2A3 GLIS3 GEM OVOL1 RAB38 SDCBP CHCHD7 AKAP17A CYP24A1 TBL1XR1 VSNL1 GGH PRKX WDR33 TPM2 MBD2 MAMDC2 LAMA5 KRT23 BMAL1 RBCK1
UPP1 SDR16C5 MITF SMARCA2 SERPINE1 SAV1 EMC2 OSR2 SLC30A1 EFNA4 PDGFC SLC68A1 MROH1 ARHGEF19 TM7SF2 PHLDB2 XYLT2 HOXB8 UNK RCBTB2 GCHFR GRHL2 VDR SPTLC1 SIN3A
LOXL4 DSC2 TEAD3 CD24P4 AP1S2 SPATA20 MAL2 THBS1 MTFR1 NLRP4 MOCOS SEMA3A CTHRC1 GPM6A PABIR2 KBTBD11 KCTD15 RBIS ATP6V1C1 SLC16A14 ARMC9 MID1 TSFM TBCCD1 DUS4L
RAB2A FOXO1 CHD7 FBXO6 STXBP6 S100A14 RP11-277L2.2 GPR87 RPS6KA2 NFE2L3 RBMS1 MARCKS ATP5IF1 UBALD2 VIRMA

Signature: StemCell_Hao09_173genes
Supplementary Table S5. Common genes found as the candidates for CRC metastasis when cross-comparing differential genes expressed between SCP51 and SCP58 cells with the differential genes found between SCP58 and SW480/EGFP 
